Organism: Homo sapiens
Source: Enrichr library Orphanet Augmented 2021
Set type: genes associated with a disease
Resource: http://www.orphadata.org/

Genes (101):
- AADAT (aminoadipate aminotransferase)
- ABCC8 (ATP binding cassette subfamily C member 8)
- ACAT1 (acetyl-CoA acetyltransferase 1)
- ADCY1 (adenylate cyclase 1)
- APLP1 (amyloid beta precursor like protein 1)
- APOO (apolipoprotein O)
- B4GALNT1 (beta-1,4-N-acetyl-galactosaminyltransferase 1)
- B4GAT1 (beta-1,4-glucuronyltransferase 1)
- B9D1 (B9 domain containing 1)
- C2orf72 (chromosome 2 open reading frame 72)
- CAMK2B (calcium/calmodulin dependent protein kinase II beta)
- CASKIN1 (CASK interacting protein 1)
- CDK5R2 (cyclin dependent kinase 5 regulatory subunit 2)
- CERS1 (ceramide synthase 1)
- CGREF1 (cell growth regulator with EF-hand domain 1)
- CISD1 (CDGSH iron sulfur domain 1)
- CLDN12 (claudin 12)
- CLGN (calmegin)
- CLUL1 (clusterin like 1)
- CMBL (carboxymethylenebutenolidase homolog)
- CPE (carboxypeptidase E)
- CPLX1 (complexin 1)
- CSPG5 (chondroitin sulfate proteoglycan 5)
- DNAJC12 (DnaJ heat shock protein family (Hsp40) member C12)
- DPY19L2P4 (DPY19L2 pseudogene 4)
- EEF1A2 (eukaryotic translation elongation factor 1 alpha 2)
- ELOVL2 (ELOVL fatty acid elongase 2)
- EPB41L1 (erythrocyte membrane protein band 4.1 like 1)
- FAM162A (family with sequence similarity 162 member A)
- FAM229B (family with sequence similarity 229 member B)
- FBXO16 (F-box protein 16)
- FOXRED2 (FAD dependent oxidoreductase domain containing 2)
- GCAT (glycine C-acetyltransferase)
- GCSH (glycine cleavage system protein H)
- GOT1 (glutamic-oxaloacetic transaminase 1)
- GOT2 (glutamic-oxaloacetic transaminase 2)
- GPI (glucose-6-phosphate isomerase)
- GPT2 (glutamic--pyruvic transaminase 2)
- HACD3 (3-hydroxyacyl-CoA dehydratase 3)
- HMGCLL1 (3-hydroxy-3-methylglutaryl-CoA lyase like 1)
- HSD17B6 (hydroxysteroid 17-beta dehydrogenase 6)
- HSPA4L (heat shock protein family A (Hsp70) member 4 like)
- HSPA9 (heat shock protein family A (Hsp70) member 9)
- HSPD1 (heat shock protein family D (Hsp60) member 1)
- HSPE1 (heat shock protein family E (Hsp10) member 1)
- IL17D (interleukin 17D)
- INPP5J (inositol polyphosphate-5-phosphatase J)
- KCTD3 (potassium channel tetramerization domain containing 3)
- KLHL23 (kelch like family member 23)
- LNP1 (leukemia NUP98 fusion partner 1)
- LONRF2 (LON peptidase N-terminal domain and ring finger 2)
- MANEAL (mannosidase endo-alpha like)
- MATCAP2 (microtubule associated tyrosine carboxypeptidase 2)
- MORF4L2 (mortality factor 4 like 2)
- MORN2 (MORN repeat containing 2)
- MORN4 (MORN repeat containing 4)
- MTX2 (metaxin 2)
- MYL6B (myosin light chain 6B)
- NME1 (NME/NM23 nucleoside diphosphate kinase 1)
- NOL4 (nucleolar protein 4)
- OGDHL (oxoglutarate dehydrogenase L)
- ONECUT2 (one cut homeobox 2)
- PAICS (phosphoribosylaminoimidazole carboxylase and phosphoribosylaminoimidazolesuccinocarboxamide synthase)
- PANK1 (pantothenate kinase 1)
- PDXP (pyridoxal phosphatase)
- PEBP1 (phosphatidylethanolamine binding protein 1)
- PHKA1 (phosphorylase kinase regulatory subunit alpha 1)
- PIERCE2 (piercer of microtubule wall 2)
- PPM1E (protein phosphatase, Mg2+/Mn2+ dependent 1E)
- PREPL (prolyl endopeptidase like)
- PRKAA2 (protein kinase AMP-activated catalytic subunit alpha 2)
- RAB26 (RAB26, member RAS oncogene family)
- RAB40B (RAB40B, member RAS oncogene family)
- RBFOX2 (RNA binding fox-1 homolog 2)
- RIDA (reactive intermediate imine deaminase A)
- SCAND3 (SCAN domain containing 3)
- SCD (stearoyl-CoA desaturase)
- SEZ6L2 (seizure related 6 homolog like 2)
- SH3BGR (SH3 domain binding glutamate rich protein)
- SLC10A5 (solute carrier family 10 member 5)
- SLC16A9 (solute carrier family 16 member 9)
- SLC25A4 (solute carrier family 25 member 4)
- SMIM45 (small integral membrane protein 45)
- SNAP25 (synaptosome associated protein 25)
- SOD1 (superoxide dismutase 1)
- SOWAHA (sosondowah ankyrin repeat domain family member A)
- SPTBN2 (spectrin beta, non-erythrocytic 2)
- STXBP5L (syntaxin binding protein 5L)
- SYBU (syntabulin)
- SYT7 (synaptotagmin 7)
- TCP10L (t-complex 10 like)
- TMEM14A (transmembrane protein 14A)
- TMEM198 (transmembrane protein 198)
- TMEM59L (transmembrane protein 59 like)
- TMEM97 (transmembrane protein 97)
- USP2 (ubiquitin specific peptidase 2)
- VDAC1 (voltage dependent anion channel 1)
- YWHAE (tyrosine 3-monooxygenase/tryptophan 5-monooxygenase activation protein epsilon)
- ZBED8 (zinc finger BED-type containing 8)
- ZDHHC9 (zDHHC palmitoyltransferase 9)
- ZNRF3 (zinc and ring finger 3)

Gene list: Hyperphenylalaninemia due to DNAJC12 deficiency ORPHA:508523
